Organism: Homo sapiens
Source: ChEA3 tissue library, hematopoietic
Content: genes co-expressed with the factor in samples of this tissue

Co-expressed genes (300):
COPE ADRM1 FAU SLC25A6 PPP1CA AP2M1 CHCHD2 SNRPA PRMT1 MIF NUCB1 HSPB1 ELOVL1 AP2S1 PES1 POLR2E NME2 EEF1D AP1S1 RPL28 LY6E RPL35 LMAN2 TSPAN4 ISOC2
AC012314.1 AC012314.2 AC012314.3 AC012314.4 AC012314.5 AC012314.6 RPL36 RPS15 SERF2 RPL18 USP5 APRT MDH2 PPDPF URM1 PYCR2 SF3B4 POLR2L AAMP GET3 EDF1 RPL32 EIF3G RPS26 GPS1
RPLP1 TMED9 TWF2 TSSC4 RNH1 COX8A NIBAN2 GPX4 PRDX5 EMP3 ELOB LGALS9 UBA52 FAM234A RAB11B PMVK LMF2 LGALS1 RNF167 PLIN3 CCDC85B RPL27A SNRPB TAGLN2 CFL1
BAK1 DOK1 COX6A1 RPLP2 CYB5R3 RPS16 EIF5A ARPC1B SCYL1 MRPL38 CHMP1A PRPF31 NDUFB11 RPS28 GTF2H4 BANF1 SNRNP25 MRPL12 SNAPC2 RPS29 RPS19 RPL18A HSPBP1 RPS21 TIMP1
LOXL1 RPL27 NAPA TIMM13 SELENOH RPL24 UBXN1 SCAF1 RPL29 COMT TUBB4B PRSS57 RCN3 RPL39 CLIC1 ATP5MC2 RPS9 UBL4A CHPF TUFM SDF4 ARF1 OAZ1 BTF3 MRPL28
AURKAIP1 CTSB LSM4 DVL1 ATP5MF PSMD8 BBLN RPL37A TRAPPC1 SLC39A1 RAD23A SLC39A7 LSM7 ARHGDIA DDOST NDUFB7 KLHDC3 ARF5 LYPLA2 EFEMP2 IGFBP6 ALDOA AUP1 RPL8 RBM42
CAPZB TMEM109 DPP7 MRC2 G6PD BSG ADISSP SHISA5 SSNA1 DGCR2 MXRA8 SLC52A2 TBL3 HTRA1 TMEM161A LAMTOR1 NFE2 STC2 SNPH WDR18 CIRBP DPP3 APH1A PGAP6 TRAF7
RPL38 CALM3 TSPO RPL13 STRA13 SND1 PCOLCE ISYNA1 FTL TAF6 ICAM3 ARAF TALDO1 S100A6 PSMB10 MRGPRF ARFGAP1 COL6A2 CUL7 PPIB FN1 ENG NFE2L1 STUB1 HRCT1
TMSB10 FARSA UQCRC1 CD151 SEC61A1 COL6A1 CLPTM1 RHOC MMP2 MLF2 SRRT MT2A PPP2R1A COX5B SLC38A5 NDUFAF3 MYL6 MRM1 TRIM28 PPAN MAN1B1 CDK4 EIF4EBP1 GAS6 WNT5B
PCBP4 SURF4 CEP170B DOLPP1 RTL8C DPYSL3 ORMDL3 POLD2 CORO1B CUTA RPL13A CDC20 GLIS2 FKBP10 INO80E HRAS CAPN1 SCRN2 GSTP1 NHP2 YKT6 BCAP31 STX1A ACADS RPS12
DCAF15 GS1-259H13.13 COX6B1 COL16A1 MAGEC2 GPC1 RPL10A VASN MOB2 TRMT1 RPS10 GPX1 CD63 NELFB RARG FLYWCH2 POP7 EIF4H ZBTB45P2 LTBP2 ACTN4 ATP6V1F PDLIM4 PSMC3 SHC1
RPS4XP18 GADD45GIP1 RAC2 CNOT12 ATP5F1E TSC22D4 RPL35A PFN1 NFKBIL1 SMIM1 TELO2 RPL36A NDUFA13 WDR1 SIRT6 CENPB STX5 GSTO1 FBXW5 ACP2 ITGB5 USP20 TGFBI ANAPC11 RER1

Transcription factor: DRAP1 (DR1 associated protein 1)
